Organism: Macaca mulatta
Source: Gene Ontology annotations
Aspect: biological process
Evidence codes: IBA biological aspect of ancestor; IEA electronic annotation

Genes annotated directly (2):
- ANO6 (anoctamin 6): involved in, IBA
- PLSCR4 (phospholipid scramblase 4): involved in, IEA

GO term: calcium activated phosphatidylcholine scrambling
The movement of a population of phosphatidylcholine molecules from one leaflet of the plasma membrane bilayer to the opposite leaflet as a result of a calcium stimulus.
Identifier: GO:0061590
Parent terms: is a calcium activated phospholipid scrambling
